# regulation of cytokinesis

Organism: Bos taurus
Source: Gene Ontology annotations
Aspect: biological process
Evidence codes: IBA biological aspect of ancestor; IEA electronic annotation; ISS sequence or structural similarity

Any process that modulates the frequency, rate or extent of the division of the cytoplasm of a cell and its separation into two daughter cells.

Genes annotated directly (12):
- KLHL9 (kelch like family member 9): involved in, IBA; IEA; ISS
- KIF20A (kinesin family member 20A): involved in, ISS
- ATXN10 (ataxin 10): involved in, IEA; ISS
- KLHL21 (kelch like family member 21): involved in, IEA; ISS
- BECN1 (beclin 1): involved in, ISS
- PDXP (pyridoxal phosphatase): involved in, IEA; ISS
- RAB11FIP4 (RAB11 family interacting protein 4): involved in, IBA; IEA
- AURKA (aurora kinase A): involved in, IBA
- ZFYVE26 (zinc finger FYVE-type containing 26): involved in, ISS
- ENTR1 (endosome associated trafficking regulator 1): involved in, IBA
- AURKB (aurora kinase B): involved in, IBA
- KLHL13 (kelch like family member 13): involved in, ISS; IBA; IEA

Genes annotated directly: involved in, IEA (10):
- BIRC6 (baculoviral IAP repeat containing 6)
- CALM2 (calmodulin 2)
- CCP110 (centriolar coiled-coil protein 110)
- CETN2 (centrin 2)
- GIT1 (GIT ArfGAP 1)
- KIF13A (kinesin family member 13A)
- PIN1 (peptidylprolyl cis/trans isomerase, NIMA-interacting 1)
- PLK1 (polo like kinase 1)
- PRC1 (protein regulator of cytokinesis 1)
- SETD2 (SET domain containing 2, histone lysine methyltransferase)

Further genes annotated to more specific terms (30):
- ANKRD53 (ankyrin repeat domain 53)
- ARF6 (ADP ribosylation factor 6)
- CDC14B (cell division cycle 14B)
- CDC42 (cell division cycle 42)
- CENPV (centromere protein V)
- CHMP4C (charged multivesicular body protein 4C)
- CSPP1 (centrosome and spindle pole associated protein 1)
- CUL3 (cullin 3)
- CXCR5 (C-X-C motif chemokine receptor 5)
- DCDC1 (doublecortin domain containing 1)
- DRD2 (dopamine receptor D2)
- DRD3 (dopamine receptor D3)
- E2F7 (E2F transcription factor 7)
- E2F8 (E2F transcription factor 8)
- ECT2 (epithelial cell transforming 2)
- GIPC1 (GIPC PDZ domain containing family member 1)
- KIF14 (kinesin family member 14)
- KIF20B (kinesin family member 20B)
- MAP10 (microtubule associated protein 10)
- NUP62 (nucleoporin 62)
- PKP4 (plakophilin 4)
- PRKCE (protein kinase C epsilon)
- RHOA (ras homolog family member A)
- SPAST (spastin)
- SSTR5 (somatostatin receptor 5)
- SVIL (supervillin)
- TAS1R2 (taste 1 receptor member 2)
- VPS4A (vacuolar protein sorting 4 homolog A)
- WNK1 (WNK lysine deficient protein kinase 1)
- ZFYVE19 (zinc finger FYVE-type containing 19)

Identifier: GO:0032465
Synonyms: regulation of cell cycle cytokinesis
Parent terms: is a regulation of cell cycle process; is a regulation of cell division
Regulates: regulates cytokinesis
Child terms with annotated genes: negative regulation of cytokinesis (6); positive regulation of cytokinesis (24); regulation of mitotic cytokinesis (7)
